Organism: Homo sapiens
Source: GenCC gene-disease validity submissions

Genes (1):
- COCH (cochlin): strong (autosomal recessive, Labcorp Genetics (formerly Invitae)) PMID:282874 PMID:21073934

Disease: hearing loss, autosomal recessive 110
Identifier: MONDO:0054860
